Organism: Homo sapiens
Source: miEAA, NPInter mature

microRNAs (9):
- hsa-miR-1909-3p
- hsa-miR-29c-3p
- hsa-miR-199a-3p
- hsa-miR-29b-2-5p
- hsa-miR-648
- hsa-miR-593-3p
- hsa-miR-29a-3p
- hsa-miR-4302
- hsa-miR-99b-3p

microRNA set: CA4
